# Chromosome Breakage

Organism: Homo sapiens
Source: Enrichr library DisGeNET
Set type: genes associated with a disease
Resource: https://www.disgenet.org

Genes (43):
PMVK H2AX BRIP1 GSTM1 RAD51C XRCC4 FANCD2 CDCA7 RFWD3 MAD2L2 HELLS ZBTB24 DDX11 FANCI LIG4 ERCC4 BRCA2 TCN2 FANCE UBE2T POLA1 IL4 BLM XRCC2 CD40LG
PALB2 NBN CDKN2B-AS1 FANCF FANCC FANCL DNMT3B NFE2L2 MYC FANCB BRCA1 CAT SLX4 FANCG RAD51 FANCA ATM FANCM
